Transcription factor: SKOR1 (SKI family transcriptional corepressor 1)
Species: Homo sapiens
Database: ChEA3 tissue library, retina
Content: genes co-expressed with the factor in samples of this tissue

Co-expressed genes (300):
DHX38, RP11-403P17.5, LSM14B, DBIL5P, PRKRIP1, RAE1, WDR45, HNRNPA1P16, PABPC1L, AC087163.2, ASXL1, CDK9, UBE2Z, NONO, ACTR5, FTSJ1, DCTN2, FAM156A, CD70, PSORS1C2, DNAAF3, KIFC2, BSDC1, C19orf33, DIDO1,
ZNF740, GGT7, FTLP12, MRGBP, RP11-592N21.1, GPKOW, AKAP8, PDRG1, TAFAZZIN, TBC1D20, ASLP1, RBMX2, NOP56, WDR70, MKRN1, SFTPA2, CTC-471F3.5, CENPT, TTC19, SLC38A2, SMARCC2, TEKTIP1, LPCAT4, NSUN2, PRPF40B,
MAGEC3, C20orf204, AF011889.5, PSME3IP1, GNL1, DYNC1LI2, TENT4A, RGL4, INO80, MAPK11, TAF4, MBD1, MCM3AP, ID1, HDHD5, PISD, CIMAP1B, CTC-281F24.5, GRIPAP1, IGFL1P1, L1CAM, CH17-38B12.4, RP11-810P12.1, SLC9A5, PAGR1,
KDM5C, CNTROB, WASHC2A, SFTPA1, TTC31, TMPRSS9, CTD-3199J23.6, LY6K, PRTN3, DDX42, TLE6, ICE1, SUN1, ASIP, STX16-NPEPL1, GTPBP3, TSR1, SNRNP70, GOLGA2P7, PIP5K1A, PILRB, HOXC10, USF1, DRC4, USP32P3,
PAIP1, KLHDC4, MTG2, HOXD9, GDPD3, ZNF263, HOXC9, CYP2D7, CTCF, GIGYF1, CFAP298, NFATC2IP, DROSHA, PTPRH, LEMD2, GPRC5D, AP000347.4, CDC25B, HSD17B1P1, HOXC13, PCNT, RGL2, CRAMP1, HOXD8, CHD3,
POLG2, DDX19B, CPNE1, FAM50A, NIPA1, LRP5L, LIG1, GART, TNFSF9, LHX1, OTUD5, RP11-49I11.2, CBS, THOC2, ADAR, NELFCD, CACNG7, SETD6, NAT9, OR6L2P, PLD4, RTL10, RAB26, RPL23AP2, AC012314.19,
IDH3B, LURAP1L, RGP1, AC138969.4, DDX27, TK2, ABCC3, CDSN, ARIH2, H1-0, PDPK2P, IST1, MFSD12, BARHL1, CSTF2, RFX5, PYGB, PDXDC2P, RP11-1348G14.6, TP53TG5, SMG1P2, MID1IP1, TSNAXIP1, AC016831.6, CACNG6,
CYTH2, LA16C-60H5.7, AC087762.1, TM4SF19, HAUS5, RBCK1, ZNF324, HMCES, LAS1L, UBE2G2, EWSR1, UPF3B, PTGES3L-AARSD1, RP11-314N13.10, STX16, CEP72, CLASRP, MAP1LC3B, NPIPP1, MAST2, RP11-496I2.5, ADGRG1, TXNL4B, FAM209A, DDX23,
CAMKK2, CH17-8C20.4, JADE3, RPL12P14, FUBP3, C15orf62, GRIN2D, ASIC1, HNRNPL, YAP1P1, P2RY4, DPH1, RP11-242D8.3, ARHGAP45, EPOP, HOXC6, TM4SF19-DYNLT2B, ANKZF1, PHF20, ZNF316, EIF3LP2, MAP3K14, NEURL4, LAMB3, AGAP2,
EIF4A3, ZNF783, EREG, SYCE2, MPRIP, TARS1, RP11-9M16.3, ACIN1, OSER1, SH3GLB2, RP11-144G6.13, STAG3L5P, RRP7BP, RNF220, CDK11A, RAB19, KMT5C, AXIN1, EIF3FP1, SLC38A1, CTA-246H3.11, JUP, PDCD6, PRELID3BP5, ZMYND8,
RP11-50I19.1, RP11-713C19.1, TMEM106C, ATXN2L, RP1-169P22.2, DCAF8, HOXD3, GDF15, NKRF, GOLGA2P10, UPP1, BRD9, SAFB, RPS5P2, SRSF9, ACTG1P24, YTHDF1, RP11-258C19.4, MLLT6, RING1, ATF4, C19orf44, ZNF337, AC009120.3, AL356585.1,
AL356585.2, ANO8, RP11-618P17.4, OGT, CTNNBL1, ARRB2, AMH, DHX35, BAIAP3, RP11-343C2.10, RP11-49I11.3, RBM39, FLNB, TRIM74, WDR59, TRIML2, RP11-456N14.6, RHEBL1, YWHAE, CITED4, ZFHX3, DDR1, ZNF749, RBL2, ZNF232
